Organism: Mus musculus
Source: Gene Ontology annotations
Aspect: molecular function
Evidence codes: IEA electronic annotation; ISO sequence orthology

Genes annotated directly (2):
- Mrm1 (mitochondrial rRNA methyltransferase 1): enables, IEA; ISO
- Mrm3 (mitochondrial rRNA methyltransferase 3): enables, IEA; ISO

GO term: rRNA (guanosine-2'-O-ribose)-methyltransferase activity
Catalysis of the reaction: S-adenosyl-L-methionine + rRNA = S-adenosyl-L-homocysteine + rRNA containing 2'-O-methylguanosine.
Identifier: GO:0070039
Synonyms: rRNA (guanosine-2'-O-)-methyltransferase activity
Parent terms: is a rRNA (guanine) methyltransferase activity; is a RNA 2'-O-methyltransferase activity
